# ribose phosphate diphosphokinase complex (GO:0002189)

Organism: Homo sapiens
Source: miEAA, GO Annotations indirect mature

microRNAs (98):
- hsa-miR-26b-5p
- hsa-miR-502-5p
- hsa-miR-4266
- hsa-miR-6499-3p
- hsa-miR-548y
- hsa-miR-6783-3p
- hsa-miR-4437
- hsa-miR-3152-5p
- hsa-miR-548ar-5p
- hsa-miR-7703
- hsa-miR-4779
- hsa-miR-548h-5p
- hsa-miR-3614-5p
- hsa-miR-377-5p
- hsa-miR-16-5p
- hsa-miR-192-5p
- hsa-miR-215-5p
- hsa-miR-25-5p
- hsa-miR-4252
- hsa-miR-548o-5p
- hsa-miR-548b-5p
- hsa-miR-6852-5p
- hsa-miR-657
- hsa-miR-1915-5p
- hsa-miR-6742-3p
- hsa-miR-3665
- hsa-miR-548a-5p
- hsa-miR-378g
- hsa-miR-6500-3p
- hsa-miR-6807-5p
- hsa-miR-5193
- hsa-miR-6830-5p
- hsa-miR-3155a
- hsa-miR-92a-3p
- hsa-miR-548w
- hsa-miR-1343-3p
- hsa-miR-186-5p
- hsa-miR-4793-3p
- hsa-miR-3155b
- hsa-miR-1247-3p
- hsa-miR-34b-3p
- hsa-miR-548d-5p
- hsa-miR-548bb-5p
- hsa-miR-1227-3p
- hsa-miR-548ay-5p
- hsa-miR-15b-5p
- hsa-miR-548ad-5p
- hsa-miR-3689d
- hsa-miR-559
- hsa-miR-6836-3p
- hsa-let-7b-5p
- hsa-miR-6134
- hsa-miR-455-3p
- hsa-miR-222-3p
- hsa-miR-4497
- hsa-miR-660-3p
- hsa-miR-25-3p
- hsa-miR-548i
- hsa-miR-367-3p
- hsa-miR-561-5p
- hsa-miR-221-3p
- hsa-miR-548as-5p
- hsa-miR-6086
- hsa-miR-548j-5p
- hsa-miR-548aq-5p
- hsa-miR-7847-3p
- hsa-miR-548am-5p
- hsa-miR-376c-3p
- hsa-miR-484
- hsa-miR-4786-3p
- hsa-miR-3134
- hsa-miR-4674
- hsa-miR-548ak
- hsa-miR-92b-3p
- hsa-miR-5700
- hsa-miR-500a-3p
- hsa-miR-671-5p
- hsa-miR-8082
- hsa-miR-767-5p
- hsa-miR-4534
- hsa-miR-6880-5p
- hsa-miR-363-3p
- hsa-miR-548ab
- hsa-miR-6516-5p
- hsa-miR-548ap-5p
- hsa-miR-6841-3p
- hsa-miR-658
- hsa-miR-548au-5p
- hsa-miR-376a-5p
- hsa-miR-32-5p
- hsa-miR-4772-5p
- hsa-miR-939-3p
- hsa-miR-6851-5p
- hsa-miR-615-3p
- hsa-miR-548ae-5p
- hsa-miR-548c-5p
- hsa-miR-124-3p
- hsa-miR-4695-5p
